Organism: Homo sapiens
Source: Probes & Drugs

Targets (4):
- AMPC: biochemical pActivity 5.4
- KMT2A (lysine methyltransferase 2A): biochemical pActivity 4.85
- MAPK1 (mitogen-activated protein kinase 1): biochemical pActivity 4.85
- MEN1 (menin 1): biochemical pActivity 4.85

Compound: PD233839
